Disease: monoclonal gammopathy of uncertain significance
Species: Xenopus tropicalis
Database: Alliance of Genome Resources disease annotations
Description: A blood protein disease that is characterized by the presence of an abnormal protein called monoclonal protein in the blood.
Identifier: DOID:7442
Synonyms: benign monoclonal gammopathies; benign monoclonal gammopathy; MGUS; monoclonal gammopathy of undetermined significance
Parent terms: is a plasma cell neoplasm; is a Paraproteinemias; is a Hypergammaglobulinemia
Evidence codes: IEA electronic annotation

Associated genes (3):
- ctla4 (cytotoxic T-lymphocyte associated protein 4): implicated via orthology, IEA based on CTLA4 (Hsa)
- myd88 (myeloid differentiation primary response 88): implicated via orthology, IEA based on Myd88 (Mmu)
- nefh (neurofilament heavy chain): implicated via orthology, IEA based on NEFH (Hsa)
